Organism: Aspergillus nidulans FGSC A4
Source: Gene Ontology annotations
Aspect: biological process
Evidence codes: IBA biological aspect of ancestor

Genes annotated directly (1):
- ANIA_04645 (putative sulfate/molybdate transporter): involved in, IBA

GO term: molybdate ion export from vacuole
The directed movement of molybdate ions out of the vacuole.
Identifier: GO:0090414
Parent terms: is a molybdate ion transport; is a vacuolar transmembrane transport
